# sterol ester esterase activity

Organism: Mus musculus
Source: Gene Ontology annotations
Aspect: molecular function
Evidence codes: IBA biological aspect of ancestor; IDA direct assay; IEA electronic annotation; ISO sequence orthology; ISS sequence or structural similarity

Catalysis of the reaction: a sterol ester + H2O = a fatty acid + a sterol + H+.

Genes annotated directly (9):
- Ces1d (carboxylesterase 1D): enables, IDA PMID:15220344; ISO
- Lipe (lipase E, hormone sensitive type): enables, IDA PMID:15550674; IDA PMID:20625037; IBA; ISO; 1 more
- Ldah (lipid droplet associated hydrolase): enables, IDA PMID:24357060; IEA
- Lipa (lipase A, lysosomal acid type): enables, IEA; ISS; IBA; ISO
- Lcat (lecithin cholesterol acyltransferase): enables, IEA; ISO
- Ces1g (carboxylesterase 1G): enables, IEA; ISS; ISO
- Lipn (lipase family member N): enables, IEA
- Cel (carboxyl ester lipase): enables, IEA; ISS; IBA; ISO
- Nceh1 (neutral cholesterol ester hydrolase 1): enables, IEA

Genes annotated directly: enables, ISO (6):
- Ces1c (carboxylesterase 1C)
- Ces1e (carboxylesterase 1E)
- Ces1h (carboxylesterase 1H)
- Ces1a (carboxylesterase 1A)
- Ces1f (carboxylesterase 1F)
- Ces1b (carboxylesterase 1B)

Genes annotated directly: enables, IBA (4):
- Gm8978 (predicted gene 8978)
- Lipo1 (lipase, member O1)
- Lipo2 (lipase, member O2)
- Lipo4 (lipase, member O4)

Identifier: GO:0004771
Synonyms: sterol esterase activity
Parent terms: is a lipase activity; is a carboxylic ester hydrolase activity
